Set: Multiple Myeloma
Species: Homo sapiens
Database: Harmonizome dataset HuGE Navigator Gene-Phenotype Associations
Description: A myeloma that is located_in the plasma cells in bone marrow. (Human Disease Ontology, DOID_9538)
Set type: phenotype
Association: gene-phenotype associations by automated GWAS curation
Measurement: genetic association by text-mining

Genes (241):
PSMB1, ULK4, HFE, RB1, ERCC1, TNFSF9, ALDH1A1, IKBKB, TNFRSF11A, HLA-DQB1, BAX, CXCL12, ABCB1, KRT81, TNFRSF10B, XRCC3, CCR7, TNFRSF13C, TENT5C, XPO5, CXCR4, CTLA4, TANK, CASP8, ICAM5,
NAT2, FCGR3A, DTNB, PON1, HLA-C, TNFRSF17, CTSS, TNFRSF11B, RELB, F5, TRADD, IL1B, IL10, PPARG, IL1R1, BIRC2, SLC7A5, VCAM1, AOC1, AFF1, ABCC1, TAP2, PPP1R13L, PDGFRA, PSORS1C2,
ERCC5, EPHX1, CDKN1A, CASP10, CROT, IL6, TLR6, ABCA1, POLR1G, TLR10, MMP2, CD40, TNFSF8, IL2, DNAH11, TOGARAM1, IGFBP2, TARBP2, SLC12A6, TNFRSF10D, TNF, TLR2, NAT1, NRAS, TNFSF14,
IL12RB1, FAS, XRCC1, TNFRSF9, JAK1, NFRKB, ABCG2, CD4, TERC, IL9, CYP3A4, GAN, ABCC3, MPO, CHST11, IL12B, CCND1, CD28, CXCL8, IL1RN, EPHB2, TRAF6, MTHFR, CD5, CEBPA,
MTR, TLR4, GSTT1, CFLAR, TNFRSF10A, CYP17A1, GSK3B, NR1I3, CD70, TLR1, JAK3, IFNG, CYP2D6, CYP2C19, AHR, CARD11, DNAJC16, NFKBIE, TNFRSF8, DIS3, KRAS, TNFRSF12A, NAIP, GSTP1, P2RX7,
CINP, TNFSF4, CDKN2C, IRF4, IL18, FCGR3B, NFKB2, IGFBP3, ERCC2, PPARD, VDR, TNFRSF25, ICAM4, SLC7A8, IL6R, NFKBIA, SPP1, TNFSF13B, CETP, IL15, LTBR, NQO1, FCGR2A, MIR196A2, SERPINB2,
TRAF5, CYP2C8, CYP2C9, IRS1, TRAF2, NR1I2, TNFRSF10C, PTGS2, NOTCH1, GJE1, TNFRSF13B, RAG1, LTA, XPA, LIG4, CDKN2A, CD81, CBX7, COL1A1, IL6ST, XRCC4, TCF4, SULT1C2, TNFRSF1A, RPS19,
IL12RB2, COL18A1, MBL2, IGF1R, CASP3, HLA-DPB1, TNFRSF1B, HLA-DRB1, ICAM1, VEGFA, FASLG, CHUK, IGFBP1, CASP9, IL4, SLC3A2, TGFB1, IL4R, CD27, FDPS, KDR, PSMA6, NFKB1, IL10RB, CD79B,
GYS1, IRS2, MTRR, HPSE, IGF1, TP53, IL19, PSORS1C1, IL13, DYNC1I1, CYP1A1, SERPINE1, MYD88, TOP2A, IL12A, ABCC2, CYP3A5, GBA1, XRCC5, TAP1, TNFSF18, REL, IL5, TNFSF10, BRAF,
CXCR2, TYMS, IL1R2, CYP1B1, TRAF3, IL10RA, TNFRSF14, IL1A, TERT, MYNN, F2, FADD, GSTM1, HGF, RAG2, RELA
